GO term: succinate-semialdehyde dehydrogenase [NAD(P)+] activity
Species: Xenopus tropicalis
Database: Gene Ontology annotations
Description: Catalysis of the reaction: succinate semialdehyde + NAD(P)+ + H2O = succinate + NAD(P)H + H+.
Identifier: GO:0009013
Parent terms: is a oxidoreductase activity, acting on the aldehyde or oxo group of donors, NAD or NADP as acceptor
Child terms with annotated genes: succinate-semialdehyde dehydrogenase (NAD+) activity (1)
Aspect: molecular function
Evidence codes: IEA electronic annotation

Genes annotated directly (1):
- aldh5a1 (aldehyde dehydrogenase 5 family member A1): enables, IEA
